# congenital disorder of glycosylation Id

Organism: Drosophila melanogaster
Source: Alliance of Genome Resources disease annotations
Evidence codes: IEA electronic annotation

A congenital disorder of glycosylation I that is characterized by severe neurologic involvement associated with dysmorphism and visual impairment and has material basis in homozygous or compound heterozygous mutation in the ALG3 gene on chromosome 3q27.

Associated genes (1):
- Alg3 (ALG3, alpha-1,3- mannosyltransferase): implicated via orthology, IEA based on ALG3 (Hsa), ALG3 (Sce)

Identifier: DOID:0080556
Synonyms: ALG3-CONGENITAL DISORDER OF GLYCOSYLATION; ALG3-RELATED CONDITION; carbohydrate-deficient glycoprotein syndrome, type 4; CARBOHYDRATE-DEFICIENT GLYCOPROTEIN SYNDROME, TYPE IV; CDG1D; CDG Id
Parent terms: is a congenital disorder of glycosylation type I; is a autosomal recessive disease
